Organism: Bos taurus
Source: Gene Ontology annotations
Aspect: biological process
Evidence codes: IEA electronic annotation; ISS sequence or structural similarity

Genes annotated directly (2):
- ALOX15B (arachidonate 15-lipoxygenase type B): involved in, IEA
- ALOX15 (arachidonate 15-lipoxygenase): involved in, ISS; IEA

GO term: lipoxin A4 biosynthetic process
The chemical reactions and pathways resulting in the formation of lipoxin A4. Lipoxin A4 is a C20 hydroxy fatty acid having (5S)-, (6R)- and (15S)-hydroxy groups as well as (7E)- (9E)-, (11Z)- and (13E)-double bonds.
Identifier: GO:2001303
Synonyms: lipoxin A4 anabolism; lipoxin A4 biosynthesis; lipoxin A4 formation; lipoxin A4 synthesis; LXA4 anabolism; LXA4 biosynthesis
Parent terms: is a unsaturated fatty acid biosynthetic process; is a long-chain fatty acid biosynthetic process; is a lipoxin biosynthetic process; is a lipoxin A4 metabolic process
